Organism: Rattus norvegicus
Source: Alliance of Genome Resources disease annotations
Evidence codes: IEA electronic annotation

Associated genes (1):
- Hsd11b1 (hydroxysteroid 11-beta dehydrogenase 1): implicated via orthology, IEA based on HSD11B1 (Hsa), Hsd11b1 (Mmu)

Disease: cortisone reductase deficiency 2
A cortisone reductase deficiency that is characterized by a failure to regenerate cortisol via the enzyme 11-beta-hydroxysteroid dehydrogenase, resulting in ACTH-mediated adrenal hyperandrogenism, and has material basis in autosomal dominant inheritance of heterozygous mutation in the 11-beta-hydroxysteroid dehydrogenase type I (HSD11B1) gene on chromosome 1q32.
Identifier: DOID:0090140
Synonyms: CORTRD2; HSD11B1-RELATED CONDITION
Parent terms: is a autosomal dominant disease; is a cortisone reductase deficiency
